MP:0006090 abnormal utricle morphology
Mus musculus, Enrichr library MGI Mammalian Phenotype 2017

Set type: genes associated with a phenotype

Genes (17):
Atg4b, Atg5, Eya1, Fgf10, Fgf3, Hes5, Hmx3, Kcnq1, Lmx1a, Oc90, Otog, Otx1, Pax2, Pax3, Pou4f3, Slc26a4, Tbx10
